GeneRIF Biological Term Annotations
Organism: Homo sapiens
Source: Harmonizome
Statements describing functions of genes distilled from biomedical publications

## x100
Genes: ABCC1, BAK1, COQ2

## cyp3a55
Genes: CYP2D6, CYP3A5

## myeov
myeloma overexpressed.  (NCBI Entrez Gene Database, 26579)
Genes: ETV4, FGF4, MYEOV, NEGR1

## acot4
acyl-CoA thioesterase 4.  (NCBI Entrez Gene Database, 122970)
Genes: ACOT4, ACOT8

## pl6
Genes: CDKN2A, TP53

## fcrnalbumin
Genes: ALB, FCGRT

## integerrima
Genes: ICAM1, VCAM1

## nucb2
nucleobindin 2. This gene encodes a protein with a suggested role in calcium level maintenance, eating regulation in the hypothalamus, and release of tumor necrosis factor from vascular endothelial cells. This protein binds calcium and has EF-folding domains. [provided by RefSeq, Oct 2011] (NCBI Entrez Gene Database, 4925)
Genes: NUCB1, NUCB2, RUNX1

## hapln2
Genes: HAPLN2, HAPLN4

## chordc1
cysteine and histidine-rich domain (CHORD) containing 1.  (NCBI Entrez Gene Database, 26973)
Genes: CHORDC1, HSP90AA1, MIR26B

## aggregability
Genes: INS, NOS3, PEAR1

## arhgap5
Rho GTPase activating protein 5. Rho GTPase activating protein 5 negatively regulates RHO GTPases, a family which may mediate cytoskeleton changes by stimulating the hydrolysis of bound GTP. Two transcript variants encoding different isoforms have been found for this gene. [provided by RefSeq, Jul 2008] (NCBI Entrez Gene Database, 394)
Genes: ARHGAP5, RHOA

## xafactor
Genes: F10, F2, F5

## stim1independent
Genes: ORAI1, STIM1

## vad
Genes: APOE, CRP, LGALS3, MAPT, SYK

## wrc
Genes: ARF6, PTK2, WASL

## chloracne
Genes: AHR, EGFR, NFE2L2

## bnc2
basonuclin 2.  (NCBI Entrez Gene Database, 54796)
Genes: BNC2, GSC, SORCS1, UGT1A, WDR72

## ticam2
toll-like receptor adaptor molecule 2. TIRP is a Toll/interleukin-1 receptor (IL1R; MIM 147810) (TIR) domain-containing adaptor protein involved in Toll receptor signaling (see TLR4; MIM 603030).[supplied by OMIM, Apr 2004] (NCBI Entrez Gene Database, 353376)
Genes: IFNB1, TICAM1, TICAM2, TLR4

## ubqln4
ubiquilin 4.  (NCBI Entrez Gene Database, 56893)
Genes: UBQLN1, UBQLN4

## gin1
gypsy retrotransposon integrase 1.  (NCBI Entrez Gene Database, 54826)
Genes: TIMP1, TIMP2

## pal
Genes: DEGS1, ENO2, SMC2, SMC4, TLR2, TNFAIP3

## geo
Genes: IL32, LACRT, PDCD4

## sptbn5
spectrin, beta, non-erythrocytic 5.  (NCBI Entrez Gene Database, 51332)
Genes: CLEC16A, SPTBN5

## serpinb13
serpin peptidase inhibitor, clade B (ovalbumin), member 13.  (NCBI Entrez Gene Database, 5275)
Genes: RUNX1, SERPINB13

## tanc2
tetratricopeptide repeat, ankyrin repeat and coiled-coil containing 2.  (NCBI Entrez Gene Database, 26115)
Genes: CHRAC1, EIF3H, RAD21, TANC2

## xl9
Genes: CTCF, HLA-DQA1, HLA-DRB1

## cyp4f3b
Genes: CYP4F11, CYP4F12, CYP4F2, CYP4F3

## dppa4
developmental pluripotency associated 4.  (NCBI Entrez Gene Database, 55211)
Genes: DPPA2, DPPA4, POU5F1, SOX2

## tibolone
Genes: AKR1C2, CDH1, LEP, SELE, SULT2A1

